Organism: Mus musculus
Source: Enrichr library MGI Mammalian Phenotype Level 4 2024
Set type: genes associated with a phenotype
Resource: http://www.informatics.jax.org/

Genes (9):
- Ace2 (angiotensin converting enzyme 2)
- Bpifa1 (BPI fold containing family A, member 1)
- Hcfc2 (host cell factor C2)
- Ifitm3 (interferon induced transmembrane protein 3)
- Ifnar1 (interferon (alpha and beta) receptor 1)
- Irf7 (interferon regulatory factor 7)
- Lst1 (leukocyte specific transcript 1)
- Socs4 (suppressor of cytokine signaling 4)
- Trim35 (tripartite motif-containing 35)

Gene list: Increased Susceptibility To Orthomyxoviridae Infection Induced Morbidity/Mortality MP:0031046
